# negative regulation of actin filament polymerization

Organism: Gallus gallus
Source: Gene Ontology annotations
Aspect: biological process
Evidence codes: IBA biological aspect of ancestor; IDA direct assay; IEA electronic annotation

Any process that stops, prevents, or reduces the frequency, rate or extent of actin polymerization.

Genes annotated directly (1):
- HSPB1 (heat shock protein family B (small) member 1): involved in, IDA PMID:12603322

Genes annotated directly: involved in, IEA (5):
ARFGEF1, HIP1R, SLIT2, TWF1, TWF2

Genes annotated directly: involved in, IEA; IBA (6):
KANK1, KANK3, KANK4, SSH1, SSH2, SSH3

Further genes annotated to more specific terms (24):
- ADD1 (adducin 1)
- ADD2 (adducin 2)
- ADD3 (adducin 3 (gamma))
- CAPG (capping actin protein, gelsolin like)
- CAPZA1 (capping actin protein of muscle Z-line alpha subunit 1)
- CAPZA2 (capping actin protein of muscle Z-line alpha subunit 2)
- CAPZA3 (capping actin protein of muscle Z-line alpha subunit 3)
- CAPZB (capping actin protein of muscle Z-line beta subunit)
- FLII (FLII, actin remodeling protein)
- GSN (gelsolin)
- LMOD1 (leiomodin 1)
- LMOD2 (leiomodin 2)
- LMOD3 (leiomodin 3)
- SCIN (scinderin)
- SPTB (spectrin beta, erythrocytic)
- SPTBN1 (spectrin beta, non-erythrocytic 1)
- SPTBN2 (spectrin beta, non-erythrocytic 2)
- SVIL (supervillin)
- TMOD1 (tropomodulin 1)
- TMOD2 (tropomodulin 2)
- TMOD3 (tropomodulin 3)
- TMOD4 (tropomodulin 4)
- VIL1 (villin 1)
- VILL (villin like)

Identifier: GO:0030837
Synonyms: down regulation of actin filament polymerization; down-regulation of actin filament polymerization; downregulation of actin filament polymerization; negative regulation of actin polymerization
Parent terms: is a regulation of actin filament polymerization; is a negative regulation of protein polymerization; is a negative regulation of cytoskeleton organization; is a negative regulation of supramolecular fiber organization
Regulates: negatively regulates actin filament polymerization
Child terms with annotated genes: actin filament capping (26)
